Organism: Mus musculus
Source: miEAA, miRWalk GO mature

microRNAs (3):
- mmu-miR-7b-5p
- mmu-miR-181a-5p
- mmu-miR-223-3p

microRNA set: GO0034454 microtubule anchoring at centrosome
